YME1L1
Homo sapiens, miEAA, miRTarBase mature

microRNAs (75):
hsa-miR-122-5p, hsa-miR-1228-3p, hsa-miR-1273h-5p, hsa-miR-141-3p, hsa-miR-143-5p, hsa-miR-149-3p, hsa-miR-151a-5p, hsa-miR-151b, hsa-miR-1914-5p, hsa-miR-192-5p, hsa-miR-200a-3p, hsa-miR-21-5p, hsa-miR-215-5p, hsa-miR-24-3p, hsa-miR-30b-3p, hsa-miR-30c-1-3p, hsa-miR-30c-2-3p, hsa-miR-3122, hsa-miR-3135b, hsa-miR-3165, hsa-miR-3178, hsa-miR-3187-3p, hsa-miR-331-3p, hsa-miR-342-3p, hsa-miR-363-5p,
hsa-miR-3652, hsa-miR-3663-5p, hsa-miR-3664-5p, hsa-miR-3689a-3p, hsa-miR-3689b-3p, hsa-miR-3689c, hsa-miR-371a-5p, hsa-miR-372-5p, hsa-miR-374a-5p, hsa-miR-383-3p, hsa-miR-3913-5p, hsa-miR-4284, hsa-miR-4430, hsa-miR-4435, hsa-miR-450a-1-3p, hsa-miR-4645-5p, hsa-miR-4673, hsa-miR-4679, hsa-miR-4701-5p, hsa-miR-4716-5p, hsa-miR-4728-5p, hsa-miR-4755-3p, hsa-miR-4779, hsa-miR-4781-3p, hsa-miR-500a-5p,
hsa-miR-504-3p, hsa-miR-548s, hsa-miR-5693, hsa-miR-5698, hsa-miR-588, hsa-miR-6089, hsa-miR-6131, hsa-miR-6499-3p, hsa-miR-6499-5p, hsa-miR-6513-5p, hsa-miR-6745, hsa-miR-6779-5p, hsa-miR-6780a-5p, hsa-miR-6785-5p, hsa-miR-6788-5p, hsa-miR-6790-3p, hsa-miR-6799-5p, hsa-miR-6804-5p, hsa-miR-6821-3p, hsa-miR-6843-3p, hsa-miR-6848-3p, hsa-miR-6883-5p, hsa-miR-7106-5p, hsa-miR-7977, hsa-miR-887-5p
